Curated Gene Ontology annotations of one organism
Evidence codes: EXP inferred from experiment

geranylgeranyl diphosphate synthase activity (molecular function, GO:0004311)
- FUP1 (Bifunctional terpene synthase FUP1): enables, EXP PMID:34357940

Organism: Fusarium proliferatum ET1
